ADSL
Homo sapiens, miEAA, miRTarBase mature

microRNAs (12):
hsa-miR-377-5p, hsa-miR-6761-5p, hsa-miR-6499-3p, hsa-miR-4324, hsa-miR-455-3p, hsa-miR-6516-5p, hsa-let-7a-5p, hsa-miR-658, hsa-miR-93-3p, hsa-miR-6807-5p, hsa-miR-25-5p, hsa-miR-6086
